# Hypothyroidism, Secondary (Central)

Organism: Homo sapiens
Source: Enrichr library Elsevier Pathway Collection
Set type: genes taking part in a curated pathway
Resource: http://www.transgene.ru/disease-pathways/

Genes (28):
- AVP (arginine vasopressin)
- AVPR1B (arginine vasopressin receptor 1B)
- CGA (glycoprotein hormones, alpha polypeptide)
- CREB1 (cAMP responsive element binding protein 1)
- DIO1 (iodothyronine deiodinase 1)
- GH1 (growth hormone 1)
- GHRH (growth hormone releasing hormone)
- GHRHR (growth hormone releasing hormone receptor)
- HESX1 (HESX homeobox 1)
- IGF1 (insulin like growth factor 1)
- ITPR1 (inositol 1,4,5-trisphosphate receptor type 1)
- JAK2 (Janus kinase 2)
- LHX3 (LIM homeobox 3)
- LHX4 (LIM homeobox 4)
- PDPK1 (3-phosphoinositide dependent protein kinase 1)
- PLCG1 (phospholipase C gamma 1)
- POMC (proopiomelanocortin)
- POU1F1 (POU class 1 homeobox 1)
- PRLR (prolactin receptor)
- PROP1 (PROP paired-like homeobox 1)
- SLC16A2 (solute carrier family 16 member 2)
- SST (somatostatin)
- SSTR2 (somatostatin receptor 2)
- STAT5A (signal transducer and activator of transcription 5A)
- THRB (thyroid hormone receptor beta)
- TRH (thyrotropin releasing hormone)
- TRHR (thyrotropin releasing hormone receptor)
- TSHB (thyroid stimulating hormone subunit beta)
